Transcription factor: YY2 (YY2 transcription factor)
Species: Homo sapiens
Database: ChEA3 tissue library, upper GI
Content: genes co-expressed with the factor in samples of this tissue

Co-expressed genes (300):
RP11-1042B17.2, RPA4, RPL9P31, MYL12BP2, NXT1P1, NDUFB4P1, CTD-3066C23.1, EEF1A1P36, YWHAZP6, GCM2, SLC25A39P1, RP11-417L14.1, DDO, KRTAP5-4, C14orf93, CNTN6, PAMR1, NKX3-2, RP11-781E19.1, PTX3, RP11-156G14.6, NUP210L, POSTN, RP11-302I18.1, VWDE,
COL11A1, ADAMTS3, CCR10, ADAMTS5, MAP10, RP11-457M11.6, RPL32P26, OSR1, PROX2, RPL23AP43, RP11-543P15.1, SLC14A2, SLC47A1, SUCO, TREH, ZCCHC8, UTP23, NSUN6, ELL, CPLX3, TMEM81, CTD-2587H24.1, RPL12P36, RPS4XP9, SIGLECL1,
RRAS2, UQCRBP1, RPS3AP12, NPIPB6, RBBP5, RPL22P19, A1CF, BARX1, SPDYE17, SLC22A25, ATP5PBP1, AC020983.5, MAMSTR, SIAH3, EYA4, ATP6V0E1P1, ZFP37, RP11-20O24.1, PMF1-BGLAP, RPL7P36, SIX2, GABRB2, RP11-467L13.5, CEBPZ, UBE2V1P2,
GPATCH2, NUP155, TWIST2, OFD1, KCTD9, NBPF17P, RP11-477G18.1, MARCKS, WBP4, CDC7, PGBD1, ATOH8, RCN1, SLC22A7, FRG1BP, ZXDB, COL6A4P2, CNTNAP5, LEP, LRRC14, RP1-228P16.1, HEMK2, MEST, RPL36AP33, SLC35A3,
PISD, DAQB-143M3.10, PSMC1P5, IL3RA, RP11-144L1.8, SCAND3P1, ZNF41, DNLZ, PCOLCE2, ANKHD1, NR2F1, GAREM2, C14orf39, RP11-822E23.6, PLRG1, SLC12A6, ARFGAP2, TWSG1, KCNG4, ZNF181, BPTF, LETMD1, JMJD7, COL16A1, RP11-534L20.4,
RNGTT, BBX, AC008155.2, RPL15P18, NCK1, HTRA2, RPL29P28, RPL18AP14, RP11-113C12.8, TMPRSS7, CDK4P1, TBCAP1, DAP3P2, SDHDP1, AKAP17A, CBX3P5, KCNA4, AC079781.8, CSTPP1, BEAN1, GSTM5, NPM1P22, MYC, AP000295.9, LRRC56,
ANGPT1, NXT1, HIF1AN, ATF4P4, AL354828.2, CHKB-CPT1B, RP11-477E3.2, RCBTB2, GCNT7, RP1-273G13.1, CTD-2522E6.4, CDK11B, MCC, HNRNPA3P3, NBEAP1, C6orf89, CRTAP, CTD-2542C24.2, HSD17B1P1, UBE2E1, RP11-50D9.1, ART5, MAK, AC009302.2, ATP6V1C1,
ZNF407, TCF7L1, ST6GALNAC3, TRIP6, DNAL4, RP11-8L18.3, MAP1LC3C, ARAP3, DAB1, ALCAM, EXOC3L2, TIMM13, DACH2, CDO1, HOXA6, CD6, RP11-762H8.2, ZNF879, HSPD1P2, NFKBIZ, KCNK17, PABPC4L, RP11-1166P10.6, APOC4-APOC2, MRPS30,
MTND4P15, RP11-216N21.1, ZNF880, RPS20P32, ZNF48, KRTAP3-1, AC073610.5, OR11A1, TIMP1, DDX10, ADAMTS7P4, ST13P18, MRPL49, EXOC5, NIBAN3, GOLT1B, OSGEP, C1QL1, NPW, SEC22A, GOLGA6L4, CENPA, CLCNKA, SIPA1L1, RP11-640N20.6,
MED28P3, TUSC3, PMS2CL, STX4, SIX4, PDGFRB, TIMM22, LGSN, HOXC4, HOXB6, RPL23AP37, GAPDHP74, ARHGEF9, RP11-310N16.1, COPB1, RPL10, SIRT4, RP11-713C19.2, SPHK2, RP11-115N12.1, SSC5D, RP11-1396O13.1, GPR63, PANK4, OXTR,
EDRF1, RP11-359H18.2, RASL11B, MMP23A, RPS6P16, RPL7P37, RP11-732A19.1, CGB7, RPL5P31, PPP4R2, TRIM45, LHFPL6, LRRC37A2, CXXC5, CTRC, AC125232.1, SYP, C10orf88, CSRNP2, CTC-308K20.4, GTF3AP5, TSPAN10, KCNG2, RPS3AP5, SCRN2,
PIBF1, SPDYE19P, CASP2, RP3-417G15.1, RP11-460N11.2, HNRNPA1P67, DPP4, PSMD12, IRF2BP1, RPRM, SPOP, ANKRD29, LGALS14, PES1P2, RPS23P9, CNTNAP2, ADCK1, LHFPL5, CARNMT1, AC005086.2, EIF3I, RMND5B, VPS26A, RP3-415N12.1, INPP5E
